Organism: Homo sapiens
Source: Harmonizome dataset DISEASES Text-mining Gene-Disease Association Evidence Scores
Set type: disease
Association: gene-disease associations from automated text-mining of biomedical literature
Measurement: association by text-mining

Genes (2):
- EXTL3 (exostosin like glycosyltransferase 3)
- PRSS21 (serine protease 21)

Set: late congenital syphilis
A congenital syphilis that occurs in children at or greater than two years of age who acquired the infection trans-placentally. The infection has_symptom gummatous ulcers, has_symptom periosteal lesions, has_symptom paresis, has_symptom tabes, has_symptom optic atrophy, has_symptom interstitial keratitis, has_symptom sensorineural deafness, and has_symptom dental deformities. (Human Disease Ontology, DOID_10039)
